Mes4 (DNA polymerase epsilon subunit 4)
Drosophila melanogaster, TFLink, small- and large-scale evidence

Targets (20):
plu, l(1)G0320, Top1, CG8320, Chro, CG12316, Trp1-RB, Trp1, RpS18, Trmt6, CG8908, Ssl1, Pex11, Ent2, MFS10, eIF6, RpS28b, E23, Ptpmeg2, yps
